# glycine binding

Organism: Homo sapiens
Source: Harmonizome dataset GO Molecular Function Annotations 2023
Set type: molecular function
Association: gene-molecular function associations from curated gene annotations
Measurement: association by literature curation

Interacting selectively and non-covalently with glycine, aminoethanoic acid. (Gene Ontology, GO_0016594)

Genes (10):
- GLDC (glycine decarboxylase)
- GRIN1 (glutamate ionotropic receptor NMDA type subunit 1)
- GRIN3B (glutamate ionotropic receptor NMDA type subunit 3B)
- SRR (serine racemase)
- GRIN2B (glutamate ionotropic receptor NMDA type subunit 2B)
- GLRB (glycine receptor beta)
- GNMT (glycine N-methyltransferase)
- GLRA2 (glycine receptor alpha 2)
- GLRA1 (glycine receptor alpha 1)
- GRIN3A (glutamate ionotropic receptor NMDA type subunit 3A)

Link: http://amigo.geneontology.org/amigo/term/GO:0016594
